superpathway of methionine degradation
Homo sapiens, Biocyc, Enrichment Map gene sets

Identifier: PWY-5328

Genes (20):
AHCY BCKDHA BCKDHB BHMT BHMT2 CBS CDO1 CTH DBT DLD GOT1 MAT1A MAT2A MAT2B MCEE MMUT MTR PCCA PCCB SUOX
